Organism: Homo sapiens
Source: DSigDB
Evidence: approved drug, ChEMBL activity

Targets (1):
- EHMT2 (euchromatic histone lysine methyltransferase 2): Potency 17782.8 nM

Compound: Risedronate
